# Temporomandibular Joint Disorders

Organism: Homo sapiens
Source: DisGeNET, all sources
Class: Disease or Syndrome

Score 0.3 or more (1):
COMT

Score 0.1 to 0.3 (8):
MTOR, HIF1A, MAP4K3, BECN1, MAP1LC3A, DMD, TTN, BAHCC1

Score below 0.1, mostly text-mined (75):
ESR1, GLI3, CAPN3, IL6, CXCL8, ADRB2, ESRRB, GSTM1, ENPP1, CCL2, TNF, AMY1A, AMY1B, AMY1C, BTF3P11, CALCA, CALCR, CAT, COL4A3, CRP, CTRL, DRD2, DRD4, EGFR, EGR1,
ELN, EREG, ESR2, GSTT1, GTF2H1, HTR2A, IL1B, IL1RN, IL11, ITGAL, KRT7, LEP, LTA, LTBP3, MMP9, MSD, MTHFR, NFKB1, NGF, NOTCH1, TNFRSF11B, PITX2, PTH, RARRES2, CCL5,
SHOX2, SLC6A4, TAL1, TGFB1, TIMP1, VCP, VEGFA, TNFRSF11A, SQSTM1, TRIP12, TXNRD2, KHDRBS1, MRAS, DKK1, NUP62, HPGDS, DCTN4, SCLY, CCDC88A, ANKH, GRHL3, SCPEP1, MAP1LC3B, CMYA5, ANKK1

UMLS: C0039494
